Organism: Escherichia coli K-12
Source: Gene Ontology annotations
Aspect: molecular function
Evidence codes: IEA electronic annotation

Genes annotated directly (1):
- kptA (RNA 2'-phosphotransferase): enables, IEA

GO term: NAD+ poly-ADP-ribosyltransferase activity
Catalysis of the reaction: NAD+ + (ADP-D-ribosyl)(n)-acceptor = nicotinamide + (ADP-D-ribosyl)(n+1)-acceptor.
Identifier: GO:0003950
Synonyms: NAD ADP-ribosyltransferase activity
Parent terms: is a pentosyltransferase activity
